Phenotype: protein localization to peroxisome
Species: Danio rerio
Database: ZFIN single-gene phenotypes, by affected structure or process
Description: A process in which a protein is transported to, or maintained at, a location in a peroxisome.
Identifier: GO:0072662
Synonyms: protein localisation to peroxisome
Parent terms: is a peroxisome organization; is a protein localization to organelle
Aspect: biological process

Genes whose perturbation gives this phenotype (1):
- fis1 (fission, mitochondrial 1): (disrupted) WT + MO2-fis1 ZDB-PUB-160809-10; (disrupted) WT + MO1-fis1 ZDB-PUB-160809-10
